Gene set: CNOT2-DT
Species: Homo sapiens
Database: Enrichr library lncHUB lncRNA Co-Expression
Set type: genes whose expression correlates most with the named gene across public RNA-seq samples
Resource: https://amp.pharm.mssm.edu/lnchub/

Genes (100):
DDX51, THAP2, XTBD1, ENDOV, MAP3K12, GDF5-AS1, NUP107, ARL16, PIGC, PALM, TNFSF4, SLC35E3, VEGFD, ZNF668, PCGF1, PTPRQ, CNBD2, ABCA10, MAP1LC3C, MARCHF9, TSFM, ZBTB48, CPSF4L, PET100, THBS4,
SVBP, MEOX1, CPSF6, METTL1, LLPH, GRK5, NPIPA3, RGL1, BACC1, HIC1, TCEA2, TNXB, CDPF1, C3orf62, YEATS4, FRS2, NPIPA9, VASH2, NPIPA7, ARPC5, DGUOK, LAMA2, NPIPA5, C17orf58, TCF21,
TSPAN31, NPIPA2, HTRA2, CDK4, NOC4L, TTC32, NPIPA8, CCT2, ELP5, MEDAG, TMEM42, CCDC59, YJU2B, MDM2, OS9, MYRFL, DUSP28, RAB3IP, EEF1AKMT3, DYRK2, PTX3, MCRIP1, SAXO6, TIGD1, ABCA9,
C15orf61, CZIB, NDUFA12, TERT, BEST3, FAM43B, FOLR2, RNF25, BRICD5, GDF5, PEX39, TZMP1, ABCA8, TMEM269, RPAIN, FSTL1, ZBED11, CNOT2, OXLD1, ZFC3H1, METTL25, ZBED8, KCNMB4, DYNLT2, PTPRB
